# Smith-McCort dysplasia 2

Organism: Mus musculus
Source: Rat Genome Database disease ontology annotations
Evidence codes: IAGP association of genotype and phenotype; ISO sequence orthology

A Smith-McCort dysplasia that is characterized by short trunk dwarfism with a barrel-shaped chest, rhizomelic limb shortening and that has material basis in homozygous or compound heterozygous mutation in the RAB33B gene on chromosome 4q31.

Genes annotated directly (1):
- Rab33b (RAB33B, member RAS oncogene family): IAGP from MouseDO; ISO from OMIM; ISO from ClinVar PMID:25741868

Identifier: DOID:0081271
Synonyms: SMC2
Parent terms: is a Smith-McCort dysplasia
